Gene list: IBIDS syndrome
Species: Homo sapiens
Database: Enrichr library Rare Diseases GeneRIF Gene Lists
Set type: genes associated with a disease
Resource: https://www.ncbi.nlm.nih.gov/gene/about-generif

Genes (17):
- GTF2H4 (general transcription factor IIH subunit 4)
- MPLKIP (M-phase specific PLK1 interacting protein)
- SKIC3 (SKI3 subunit of superkiller complex)
- SPP1 (secreted phosphoprotein 1)
- VDR (vitamin D receptor)
- ERCC1 (ERCC excision repair 1, endonuclease non-catalytic subunit)
- ERCC5 (ERCC excision repair 5, endonuclease)
- GTF2H3 (general transcription factor IIH subunit 3)
- COL6A1 (collagen type VI alpha 1 chain)
- GTF2E2 (general transcription factor IIE subunit 2)
- MMP1 (matrix metallopeptidase 1)
- DDR1 (discoidin domain receptor tyrosine kinase 1)
- GTF2H5 (general transcription factor IIH subunit 5)
- RNF113A (ring finger protein 113A)
- GTF2H2 (general transcription factor IIH subunit 2)
- ERCC2 (ERCC excision repair 2, TFIIH core complex helicase subunit)
- ERCC3 (ERCC excision repair 3, TFIIH core complex helicase subunit)
